response to ischemia
Homo sapiens, miEAA, miRPathDB GO Biological process mature

microRNAs (8):
hsa-miR-125a-5p, hsa-miR-125b-5p, hsa-miR-184, hsa-miR-18a-5p, hsa-miR-30b-5p, hsa-miR-34a-5p, hsa-miR-34b-5p, hsa-miR-625-3p
